Set: ulk2
Organism: Homo sapiens
Source: Harmonizome dataset GeneRIF Biological Term Annotations
Set type: biological term
Association: gene-biological term associations from literature-supported statements describing functions of genes
Measurement: association by literature curation
unc-51 like autophagy activating kinase 2. This gene encodes a protein that is similar to a serine/threonine kinase in C. elegans which is involved in axonal elongation. The structure of this protein is similar to the C. elegans protein in that both proteins have an N-terminal kinase domain, a central proline/serine rich (PS) domain, and a C-terminal (C) domain. The gene is located within the Smith-Magenis syndrome region on chromosome 17. Alternatively spliced transcript variants encoding the same protein have been identified. [provided by RefSeq, Dec 2008] (NCBI Entrez Gene Database, 9706)

Genes (5):
- TP53 (tumor protein p53)
- ATG13 (autophagy related 13)
- TP63 (tumor protein p63)
- ULK2 (unc-51 like autophagy activating kinase 2)
- ULK1 (unc-51 like autophagy activating kinase 1)
